# combined oxidative phosphorylation deficiency 59

Organism: Homo sapiens
Source: GenCC gene-disease validity submissions

Genes (1):
- MRPL39 (mitochondrial ribosomal protein L39): strong (autosomal recessive, PanelApp Australia) PMID:37133451

Identifier: MONDO:0957992
